# TG(22:5(7Z,10Z,13Z,16Z,19Z)/22:5(4Z,7Z,10Z,13Z,16Z)/22:5(7Z,10Z,13Z,16Z,19Z))

Organism: Homo sapiens
Source: Harmonizome dataset HMDB Metabolites of Enzymes
Set type: metabolite
Association: protein-metabolite associations by manual literature curation
Measurement: association by literature curation

Genes (34):
- MOGAT2 (monoacylglycerol O-acyltransferase 2)
- MTTP (microsomal triglyceride transfer protein)
- APOC3 (apolipoprotein C3)
- LIPC (lipase C, hepatic type)
- CEL (carboxyl ester lipase)
- LPL (lipoprotein lipase)
- PLB1 (phospholipase B1)
- SLC27A1 (solute carrier family 27 member 1)
- LIPF (lipase F, gastric type)
- PNLIPRP1 (pancreatic lipase related protein 1)
- APOB (apolipoprotein B)
- CPT2 (carnitine palmitoyltransferase 2)
- MGLL (monoglyceride lipase)
- MOGAT1 (monoacylglycerol O-acyltransferase 1)
- DGAT2 (diacylglycerol O-acyltransferase 2)
- P4HB (prolyl 4-hydroxylase subunit beta)
- APOA4 (apolipoprotein A4)
- CPT1B (carnitine palmitoyltransferase 1B)
- APOA1 (apolipoprotein A1)
- PNPLA3 (patatin like domain 3, 1-acylglycerol-3-phosphate O-acyltransferase)
- CPT1A (carnitine palmitoyltransferase 1A)
- MOGAT3 (monoacylglycerol O-acyltransferase 3)
- PNPLA4 (patatin like domain 4, phospholipase and triacylglycerol lipase)
- LIPA (lipase A, lysosomal acid type)
- APOE (apolipoprotein E)
- PNLIP (pancreatic lipase)
- LIPE (lipase E, hormone sensitive type)
- CES1 (carboxylesterase 1)
- CETP (cholesteryl ester transfer protein)
- DGAT1 (diacylglycerol O-acyltransferase 1)
- PNLIPRP2 (pancreatic lipase related protein 2 (gene/pseudogene))
- LIPG (lipase G, endothelial type)
- APOA5 (apolipoprotein A5)
- CD36 (CD36 molecule (CD36 blood group))

Link: http://www.hmdb.ca/metabolites/HMDB55870
